Organism: Homo sapiens
Source: GenCC gene-disease validity submissions

Genes (1):
- OSMR (oncostatin M receptor): moderate (semidominant, Ambry Genetics); strong (autosomal dominant, Genomics England PanelApp); strong (autosomal dominant, Labcorp Genetics (formerly Invitae)) PMID:17107390 PMID:19690585; strong (autosomal dominant, PanelApp Australia) PMID:19375894 PMID:19528426

Disease: amyloidosis, primary localized cutaneous, 1
Identifier: MONDO:0024522
